Organism: Rattus norvegicus
Source: Reactome, Enrichment Map gene sets
Note: members projected from human orthologs

Genes (16):
Actb, Actl6a, Bcl7a, Bcl7b, Bicra, Bicral, Brd9, Smarca2, Smarca4, Smarcc1, Smarcc2, Smarcd1, Smarcd2, Smarcd3, Ss18, Ss18l1

Pathway: Formation of the non-canonical BAF (ncBAF) complex
Identifier: 10187239
